Organism: Homo sapiens
Source: Harmonizome dataset ChEA Transcription Factor Targets
Set type: transcription factor
Association: target gene-transcription factor associations from low-throughput or high-throughput transcription factor functional studies
Measurement: association by data aggregation

Genes (120):
NCAM2, SAMD4A, NDUFS8, CHST8, ATP1A3, COPS5, TENM4, MDGA2, SPON1, USB1, FAH, SRP68, TPM1, GPR108, AP1G1, SHROOM3, NFXL1, SNTB2, IKBKE, FBXO36, CAMSAP2, CEP57, DYRK2, ABHD17C, LY6H,
SPOCK1, EPHA6, BPHL, CALY, CARF, ATP5F1D, SALL2, ERG, BZW1, POLR3G, FBXL18, PTPRE, COX20, CAMK2N1, PRKAR1A, TIMP2, PARS2, NUDT7, MARK3, GRIK4, ZMAT1, ACP1, MT-ATP6, MZT1, SCRIB,
LIMK2, TRMT11, TFAP4, CDK5RAP3, CROCC, IP6K2, PPP1R15B, SYT1, PIAS4, DTX4, RBMX, PRKN, MUL1, SFI1, NT5M, FHIT, CNOT3, DXO, NKX2-1, ZNF574, NCLN, TM9SF1, PIK3IP1, NPM1, EPRS1,
FBXL20, MAML2, NUDCD1, ZNF622, SOS1, EIF4ENIF1, CAMTA1, DSCAM, MORN1, ITGB1BP1, CDH5, TP63, DNAJC7, VIRMA, AARS2, B4GALNT4, CYB5R3, MAP3K3, NSG2, GDF10, MCUR1, AJAP1, EPHA3, DNAJC9, SLC8A3,
ATP6V0E1, TG, BICDL1, TKFC, PTPRS, TOX, YWHAQ, EVI5L, ARHGAP20, CORO2B, SLC7A2, ZNF24, CACNG2, TSPYL2, NUB1, ANKRD54, KDM1A, SFR1, SRPK2, MAP4K4

Gene list: CDKN2AIP
CDKN2A interacting protein.  (NCBI Entrez Gene Database, 55602)
Link: http://www.ncbi.nlm.nih.gov/gene/55602
